Organism: Homo sapiens
Source: CellMarker 2.0
Tissue: Adipose tissue
Condition: normal

Marker genes (2):
- IL6 (interleukin 6): experiment (PMID 30795914)
- CCL2 (C-C motif chemokine ligand 2): experiment (PMID 30795914)

Cell type: White preadipocyte, Adipose tissue
Papers: Membrane metallo-endopeptidase (Neprilysin) regulates inflammatory response and insulin signaling in white preadipocytes. Molecular metabolism 2019 (PMID 30795914)
